Gene set: hypothetical
Species: Homo sapiens
Database: Harmonizome dataset GeneRIF Biological Term Annotations
Set type: biological term
Association: gene-biological term associations from literature-supported statements describing functions of genes
Measurement: association by literature curation

Genes (19):
ADORA2A, ARMS2, ASCL1, C12orf42, CCNE2, CDC6, COMT, CTNNB1, DLG2, FAM174C, KBTBD13, PCNA, PROM1, PTEN, SLC40A1, SLC6A3, SPTLC1, UBD, VCAM1
